inositol-1,3,4-trisphosphate 6-kinase activity (GO:0052725)
Gallus gallus, miEAA, GO Annotations indirect mature

microRNAs (2):
- gga-miR-23b-5p
- gga-miR-199-5p
